Organism: Homo sapiens
Source: Harmonizome dataset COSMIC Cell Line Gene Mutation Profiles
Set type: cell line
Association: gene-cell line associations by mutation of gene in cell line
Measurement: gene mutation by data aggregation

Genes (533):
SRBD1, DPYSL4, PLK1, ABLIM1, MOGAT2, AMOT, TRAF7, MEIS3, RAB1B, HESX1, ARRDC4, TTN, UNC5A, CRTC3, TRPC1, HLA-DQB1, RAB4A, PRB4, CKAP2L, IL17RB, SPATA31F1, SEMA6A, USP28, FZD10, MGST1,
ZNF331, SCHIP1, CLSTN2, TMEM63A, ATP9B, MAGEB18, PLCB1, OR2H2, KRTAP9-4, RELL1, MICAL2, SAMD4A, FREM3, NLRP3, FAM120B, WWOX, GMPPA, ESPL1, TM9SF1, ABCB5, FAM135B, BRD2, SLC5A7, ROBO2, DNAJC17,
ZDBF2, POLR2A, ADGRF2P, LAMP1, LRTOMT, MFAP5, BTBD16, AAGAB, MSLN, PIK3AP1, GGT1, WRN, POLA1, MUC5B, MAMDC4, ALPK3, ATXN1, SCARA3, TRIM49B, THAP6, ZIM3, MFSD11, CH25H, BCLAF1, MAS1,
TCHH, DIAPH1, PXYLP1, CTNNA2, CFHR2, P2RY10, TBC1D3, RNASE3, WDR72, TNNI3K, UGT8, FCRL6, DSCAM, KRTAP19-5, MAOA, AMZ1, VWA5B1, ABHD4, SMG1, CPEB3, PLSCR5, KDM3A, ENGASE, TARS1, KIF20B,
ANK1, STAT1, COL28A1, TEKT5, ADGRG1, MUM1, LRRK2, PIK3C2B, SLC35A1, SYT15, USH2A, TECTA, OR10H1, DLL1, CDCP1, CNTN4, EBF4, BRF2, SLCO4A1, DENND3, ABTB3, SGCB, SLC4A3, TBC1D1, RAB33A,
CDH20, PLEKHH1, SAMSN1, OR2L8, MX1, HGFAC, GGT2P, ALG2, LILRB1, ACAA1, PPFIA2, ZNF571, CRACD, DDX5, SEL1L, RPS6KC1, SCG3, SYCP3, OTOG, SECISBP2L, IQCJ-SCHIP1, DTX2, ADAM32, WLS, PALB2,
ANKRD40, APC, PACC1, DMAP1, PLCB4, MTTP, AXDND1, SULT2A1, MBTPS2, ATF6B, MUC5AC, KHDC1L, NCOR1, OR1G1, CCDC97, YTHDF2, CLK4, TMED6, FKBP7, RNF111, MYO1B, FCSK, MUC4, DRC1, DOK5,
TDRD6, SOCS6, AOC2, WDR12, RNASE13, TRIM51, KCNK1, TRIM63, IQCH, ZNF592, NGDN, NDRG3, AAMP, PGK2, SARS2, ZNF536, GIT2, VPS13C, MYOM2, ENTREP3, OR51J1, OR5D3, STK36, LAMC3, THOC2,
NRAS, HSPA1L, IGDCC3, PLB1, CFAP46, ZKSCAN7, ADAT1, LRP1B, ZNF623, CTTN, TEPSIN, SIVA1, KIF4B, RTEL1, PRKDC, IGSF10, AGBL1, FBRSL1, PCDHGA9, FLT3, ACTR3B, WDR7, TLE1, OR5K4, MXD3,
SDK2, IL10RA, NPC1L1, DMXL1, AKR1B15, SRCAP, RGS4, M6PR, PPP2R2B, UBE2O, SYT16, MCU, STAU1, SLC13A1, PRKD1, ACSS2, ANKRD30A, HIPK4, CCDC160, SLC39A2, CFAP74, MUC16, ABHD1, PCF11, RASAL3,
EPS8L3, CCT7, ABCC12, CCDC39, RAPGEF2, ADCK1, APCDD1L, TCP11, ALK, SIGLEC12, TMEM94, LAMB1, CNTN5, SLC5A12, GPRASP1, ZNF219, FBXO17, ZNF268, FNBP4, ACKR1, CRISPLD1, ABCC4, CYFIP1, ATP2B3, HDX,
SEMA5B, NFRKB, RBMXL3, CSRNP3, CNGB1, HADH, RUFY2, HYDIN, KRT72, AP2A2, SERPINB4, DAGLB, TFCP2L1, DIDO1, BEND5, PCDHA1, RBM12B, ATAD5, EP400, ABCB6, TTLL4, MRPL24, SPSB3, ZFC3H1, ARHGEF25,
H2AC16, SGCE, NCAM2, CEP55, CCDC126, HMGXB3, DNAH17, ATP6V1C1, IFT140, NKAPL, GLB1L2, CHL1, UNC5CL, CEP170, NCAPD2, ANO1, SPHKAP, RAF1, GCNA, FBXL19, SEZ6L2, TTLL6, RAB3GAP2, TSHZ3, TLN2,
SSH1, CSMD1, COG1, PAPPA2, CEP152, MANBA, CNTRL, TUBGCP2, EML6, KLHL24, TRIM48, CLDN11, CDKN1A, ZSCAN18, APOD, ANXA9, LMX1A, WDR20, FAM180A, ADHFE1, XYLT1, NUDT6, HEATR1, NOD2, ZNF208,
SPTLC3, DNAJC15, IL17RE, MMP8, LILRA6, APEX1, ANKFN1, SEMA3E, TGFBRAP1, MPPED1, F9, ARB2A, ANO2, RASGRP3, KIAA1217, OR4K1, NAV3, CLEC16A, FZD2, FKBP5, ANKRD26, CLUL1, SPESP1, SLITRK6, SRGAP3,
BRD9, HDAC7, MYO18A, MYO9A, CUBN, DDX60L, PAQR8, COL20A1, BCHE, TAFA5, ZNF624, MCM2, ZNF133, ARMC3, RNASE11, KNDC1, AK7, RASGRF1, TRIM37, TAPBP, SIPA1, SERPINC1, SVOPL, CFTR, ERCC6,
COL17A1, BARX2, AKNAD1, KLF11, NID2, GPR17, FCRL3, NOC4L, FABP1, SEC14L5, ZNF776, HMGB3, PTPRK, SKIC2, TMEM63C, FMN2, MAP3K4, HRC, CD109, BIRC2, PZP, WDR87, ZNF318, TIGD5, NMUR2,
PNMA5, LRRC66, TTBK1, GFER, WDPCP, NF2, RRP1B, TRIB3, ATAD3A, ARMC7, ADAM10, CHML, DMD, TNPO2, ZNF836, KALRN, MMP3, CNGB3, USP6NL, LHX1, HS1BP3, CDC50B, NOTCH4, BRWD3, FSCB,
TRIM16, TACC2, OR1S2, NBPF9, TPH2, SIGLEC10, SPTBN1, SCN7A, ABCG1, TTI1, OR2A14, NOS1, DDO, MAP3K21, BSN, PCMTD1, SUPT7L, MYH4, BRPF1, FUT2, RBM15, GALNT9, ASL, KMT2C, SEC16B,
TOR1AIP1, ZNF273, ZNF783, UGT2B15, SLC25A28, ISL2, EPAS1, ATP1A4, ADAMTS20, HIF1A, ADORA3, OR5W2, TNXB, PRRC2A, CEP192, PCNX3, A2M, CUX2, LMF1, HSPG2, SNW1, FLG, STEAP1B, PPP2R5E, CYP2A7,
APC2, PCLO, STK31, NSG2, CLNK, SMPD4, AGMO, SGSM2, ZNF573, ZHX2, TCF7L1, URGCP, FLNB, SSH3, ETV4, TBC1D24, RIMS2, CEP97, SENP3, ALOXE3, LIPF, NAF1, HCLS1, NEU2, CCKBR,
MTA3, SHPRH, JPH3, TMEM176B, MYH13, RTN4, DCLRE1B, DNAJC4

Set: MFH-INO
A immortal human cell line cell that has the characteristics: Human fibrous histiocytoma. Showing fibroblastic- and histiocytic features. (Cell Line Ontology, CLO_0050084)
